Organism: Pseudomonas aeruginosa PAO1
Source: Gene Ontology annotations
Aspect: molecular function
Evidence codes: IBA biological aspect of ancestor; IEA electronic annotation

Genes annotated directly (1):
- leuB: enables, IEA; IBA

GO term: 3-isopropylmalate dehydrogenase activity
Catalysis of the reaction: (2R,3S)-3-isopropylmalate + NAD+ = 4-methyl-2-oxopentanoate + CO2 + NADH.
Identifier: GO:0003862
Parent terms: is a oxidoreductase activity, acting on the CH-OH group of donors, NAD or NADP as acceptor
